negative regulation of protein localization to chromatin
Canis lupus familiaris, Gene Ontology annotations

Any process that stops, prevents, or reduces the frequency, rate or extent of protein localization to chromatin.

Identifier: GO:0120186
Synonyms: negative regulation of protein localisation to chromatin
Parent terms: is a negative regulation of protein localization; is a regulation of protein localization to chromatin
Regulates: negatively regulates protein localization to chromatin
Aspect: biological process
Evidence codes: IEA electronic annotation

Genes annotated directly: involved in, IEA (8):
SPI1, PRKACA, JAK2, RNF4, SIRT6, CDK2, VCP, CDK9
